GO term: growth hormone receptor complex
Species: Homo sapiens
Database: Gene Ontology annotations
Description: A receptor complex that consists of two identical subunits and binds growth hormone.
Identifier: GO:0070195
Parent terms: is a signaling receptor complex
Aspect: cellular component
Evidence codes: IBA biological aspect of ancestor; IDA direct assay; IPI physical interaction

Genes annotated directly (3):
- CSF2RA (colony stimulating factor 2 receptor subunit alpha): part of, IBA
- GH1 (growth hormone 1): part of, IDA PMID:1549776; IPI PMID:1549776; IDA PMID:8943276; IDA PMID:9571026
- GHR (growth hormone receptor): part of, IDA PMID:1549776; IPI PMID:1549776; IDA PMID:8137822; IDA PMID:8943276; 2 more
